microRNA set: Nacc2
Species: Mus musculus
Database: miEAA, miRTarBase mature

microRNAs (26):
mmu-miR-466o-3p, mmu-miR-466f-3p, mmu-miR-24-3p, mmu-miR-1896, mmu-miR-1b-5p, mmu-miR-1192, mmu-miR-466p-3p, mmu-miR-466m-3p, mmu-miR-466c-3p, mmu-miR-26a-5p, mmu-miR-466e-3p, mmu-miR-466a-3p, mmu-miR-30e-5p, mmu-miR-466b-3p, mmu-miR-297b-3p, mmu-miR-466q, mmu-miR-466d-3p, mmu-miR-1958, mmu-miR-466i-3p, mmu-miR-362-5p, mmu-miR-466n-3p, mmu-miR-362-3p, mmu-miR-1929-5p, mmu-miR-329-3p, mmu-miR-467g,
mmu-miR-495-3p
